GOBP_NEGATIVE_REGULATION_OF_CELL_MATRIX_ADHESION
Homo sapiens, MSigDB 2026.2.Hs, GO biological process

negative regulation of cell-matrix adhesion

Exact source: GO:0001953

Members (42):
ACER2, ACVRL1, ADAM15, AJAP1, APOD, ARHGAP6, CAPN2, CASK, CDKN2A, CLASP2, CORO1C, CUL5, DLC1, DMTN, DUSP22, FAM107A, GDPD2, HOXA7, ITGB1BP1, JAG1, MAP4K4, MIR192, MIR29C, MIR92A1, MIR939,
MMP12, MMP14, MYOC, NEXMIF, NF2, PHLDB2, PLET1, POSTN, PTEN, RAB40C, RASA1, RCC2, RNF7, SEMA3E, SERPINE1, SRC, THBS1
